Human poliovirus 3 VP3
Homo sapiens, Enrichr library Virus-Host PPI P-HIPSTer 2020

Set type: human proteins that interact, or are predicted to interact, with a virus or viral protein
Resource: http://phipster.org/

Genes (38):
BRCA1, C4BPB, CD46, CD55, CD8A, CFH, CFHR1, CFHR2, CFHR3, CFHR4, CFHR5, CSMD1, CSMD2, CSNK2A1, EP300, FBLN7, FN1, GABBR1, GRB2, ICAM1, ICAM2, ICAM4, ICAM5, NPM1, PVR,
SELP, SRC, SRPX, STAT1, STAT3, SVEP1, VCAM1, YWHAB, YWHAE, YWHAG, YWHAH, YWHAQ, YWHAZ
